Organism: Rattus norvegicus
Source: miEAA, miRWalk GO mature

microRNAs (1):
rno-miR-290

microRNA set: GO0032872 regulation of stress activated mapk cascade
